Organism: Mus musculus
Source: Mouse Genome Informatics, Mammalian Phenotype annotations of single-gene genotypes

Genes whose perturbation gives this phenotype (36):
- Apoe (apolipoprotein E): Apoe<tm1Unc>/Apoe<tm1Unc> PMID:18325838
- Bcl2 (B cell leukemia/lymphoma 2): Bcl2<tm1Lbox>/Bcl2<tm1Lbox> PMID:16982684
- Blnk (B cell linker): Blnk<tm1Kplm>/Blnk<tm1Kplm> PMID:10700474
- Btk (Bruton agammaglobulinemia tyrosine kinase): Btk<tm1Wk>/Btk<tm1Wk> PMID:7552994
- Ccr7 (C-C motif chemokine receptor 7): Ccr7<tm1Rfor>/Ccr7<tm1Rfor> PMID:10520991
- Cd22 (CD22 antigen): Cd22<tm1Lam>/Cd22<tm1Lam> PMID:17420268; Cd22<tm1Eac>/Cd22<tm1Eac> PMID:8967951; Cd22<tm1Msn>/Cd22<tm1Msn> PMID:8864124
- Cd72 (CD72 antigen): Cd72<tm1Jrp>/Cd72<tm1Jrp> PMID:10549631
- Cd79a (CD79A antigen (immunoglobulin-associated alpha)): Cd79a<tm1.1Cgn>/Cd79a<tm1.1Cgn> PMID:11514602
- Cd79b (CD79B antigen): Cd79b<tm2.1Mnz>/Cd79b<tm2.1Mnz> PMID:11136817
- Cr2 (complement receptor 2): Cr2<tm1Hmo>/Cr2<tm1Hmo> PMID:19706534
- Dapp1 (dual adaptor for phosphotyrosine and 3-phosphoinositides 1): Dapp1<tm1Mnz>/Dapp1<tm1Mnz> PMID:14563325
- Dusp22 (dual specificity phosphatase 22): Dusp22<tm1Tht>/Dusp22<tm1Tht> PMID:24714587
- Fas (Fas cell surface death receptor): Fas<lpr>/Fas<lpr> PMID:6609979
- Igh (immunoglobulin heavy chain complex): Igh<tm5.1Cgn>/Igh<tm5.1Cgn> PMID:14758357; Igh<tm1.2Rsky>/Igh<tm1.2Rsky> PMID:17420268
- Ighm (immunoglobulin heavy constant mu): Ighm<tm3Bgmn>/Ighm<tm3Bgmn> PMID:11717190; Ighm<tm4Bgmn>/Ighm<tm4Bgmn> PMID:11717190
- Ikzf1 (IKAROS family zinc finger 1): Ikzf1<tm1Kast>/Ikzf1<tm1Kast> PMID:11870616
- Il12rb2 (interleukin 12 receptor, beta 2): Il12rb2<tm1Jm>/Il12rb2<tm1Jm> PMID:16081683
- Il2rb (interleukin 2 receptor, beta chain): Il2rb<tm1Mak>/Il2rb<tm1Mak> PMID:7770771
- Irf4 (interferon regulatory factor 4): Irf4<m1Btlr>/Irf4<m1Btlr>; Irf4<M2Btlr>/Irf4<M2Btlr>; Irf4<M2Btlr>/Irf4<+>
- Itfg2 (integrin alpha FG-GAP repeat containing 2): Itfg2<Gt(OST215121)Lex>/Itfg2<Gt(OST215121)Lex> PMID:23997217
- Lat (linker for activation of T cells): Lat<tm1.1Mal>/Lat<tm1.1Mal> PMID:12065839; Lat<tm2.1Mal>/Lat<tm2.1Mal> PMID:12970761
- Lig4 (ligase IV, DNA, ATP-dependent): Lig4<tm2.1Fwa>/Lig4<tm2.1Fwa> PMID:20133615
- Lyn (Lyn proto-oncogene, Src family tyrosine kinase): Lyn<mld4>/Lyn<mld4> PMID:19201855; Lyn<tm1Ard>/Lyn<tm1Ard> PMID:19201855
- Map3k14 (mitogen-activated protein kinase kinase kinase 14): Map3k14<m1Btlr>/Map3k14<m1Btlr>
- Orai1 (ORAI calcium release-activated calcium modulator 1): Orai1<tm1Rao>/Orai1<+> PMID:18591248; Orai1<tm1Rao>/Orai1<tm1Rao> PMID:18591248
- Pfdn1 (prefoldin 1): Pfdn1<Gt(GTR1.3)1Rul>/Pfdn1<Gt(GTR1.3)1Rul> PMID:18566413
- Pirb (paired Ig-like receptor B): Pirb<tm1Ttk>/Pirb<tm1Ttk> PMID:12021780
- Ptpn22 (protein tyrosine phosphatase, non-receptor type 22 (lymphoid)): Ptpn22<tm1.1Draw>/Ptpn22<tm1.1Draw> PMID:23619366
- Ptprc (protein tyrosine phosphatase receptor type C): Ptprc<tm1Weis>/Ptprc<tm1Weis> PMID:11163182; Ptprc<tm1Weis>/Ptprc<tm1Weis> PMID:19299707
- Rarres1 (retinoic acid receptor responder (tazarotene induced) 1): Rarres1<tm1.2Mhl>/Rarres1<tm1.2Mhl> PMID:35541897
- Rragc (Ras-related GTP binding C): Rragc<em1Efe>/Rragc<+> PMID:34260908
- Rras2 (RAS oncogene related 2): Rras2<Gt(OST361011)Lex>/Rras2<Gt(OST361011)Lex> PMID:19561613
- Skap2 (src family associated phosphoprotein 2): Skap2<Gt(VICTR20)21Lex>/Skap2<Gt(VICTR20)21Lex> PMID:16135797
- Ticam1 (TIR domain containing adaptor molecule 1): Ticam1<tm1Aki>/Ticam1<tm1Aki> PMID:21760953
- Tnfaip8l2 (tumor necrosis factor, alpha-induced protein 8-like 2): Tnfaip8l2<tm1Yhcn>/Tnfaip8l2<tm1Yhcn> PMID:18455983
- Tnfrsf13b (tumor necrosis factor receptor superfamily, member 13b): Tnfrsf13b<tm1Rjb>/Tnfrsf13b<tm1Rjb> PMID:11371359

Further genes annotated to more specific terms (128):
- Arhgdib (Rho, GDP dissociation inhibitor beta)
- Arhgef1 (Rho guanine nucleotide exchange factor 1)
- Arhgef6 (Rac/Cdc42 guanine nucleotide exchange factor 6)
- Bank1 (B cell scaffold protein with ankyrin repeats 1)
- Bcl10 (B cell leukemia/lymphoma 10)
- Bcl2l11 (BCL2 like 11)
- Bcl3 (B cell leukemia/lymphoma 3)
- Bcl6 (B cell leukemia/lymphoma 6)
- Birc3 (baculoviral IAP repeat-containing 3)
- Btla (B and T lymphocyte associated)
- Bub1b (BUB1B, mitotic checkpoint serine/threonine kinase)
- Card11 (caspase recruitment domain family, member 11)
- Ccnd3 (cyclin D3)
- Cd19 (CD19 antigen)
- Cd209d (CD209d antigen)
- Cd300c2 (CD300C molecule 2)
- Cd59a (CD59a antigen)
- Cd6 (CD6 antigen)
- Cd74 (CD74 antigen (invariant polypeptide of major histocompatibility complex, class II antigen-associated))
- Cd80 (CD80 antigen)
- Cd81 (CD81 antigen)
- Chrnb2 (cholinergic receptor nicotinic beta 2 subunit)
- Clec4a2 (C-type lectin domain family 4, member a2)
- Clec4d (C-type lectin domain family 4, member d)
- Cmah (cytidine monophospho-N-acetylneuraminic acid hydroxylase)
- Dclre1c (DNA cross-link repair 1C)
- Dok1 (docking protein 1)
- Dok3 (docking protein 3)
- Dtx1 (deltex 1, E3 ubiquitin ligase)
- Elf4 (E74 like ETS transcription factor 4)
- Ercc1 (excision repair cross-complementing rodent repair deficiency, complementation group 1)
- Ets1 (Ets proto-oncogene 1, transcription factor)
- Fasl (Fas ligand)
- Fcer2a (Fc receptor, IgE, low affinity II, alpha polypeptide)
- Fli1 (Fli1 proto-oncogene, ETS transcription factor)
- Gabpb2 (GA repeat binding protein, beta 2)
- Gapt (Grb2-binding adaptor, transmembrane)
- Gimap5 (GTPase, IMAP family member 5)
- Gpr132 (G protein-coupled receptor 132)
- Hrh1 (histamine receptor H1)
- Id3 (inhibitor of DNA binding 3)
- Igha (immunoglobulin heavy constant alpha)
- Ikzf3 (IKAROS family zinc finger 3)
- Il2 (interleukin 2)
- Il5ra (interleukin 5 receptor, alpha)
- Il6 (interleukin 6)
- Irak4 (interleukin-1 receptor-associated kinase 4)
- Irf2 (interferon regulatory factor 2)
- Lgals9 (lectin, galactose binding, soluble 9)
- Ly86 (lymphocyte antigen 86)
- Ly96 (lymphocyte antigen 96)
- Mag (myelin-associated glycoprotein)
- Magt1 (magnesium transporter 1)
- Mark2 (MAP/microtubule affinity regulating kinase 2)
- Mavs (mitochondrial antiviral signaling protein)
- Mfng (MFNG O-fucosylpeptide 3-beta-N-acetylglucosaminyltransferase)
- Mirc30
- Mtor (mechanistic target of rapamycin kinase)
- Myc (Myc proto-oncogene, bHLH transcription factor)
- Myd88 (myeloid differentiation primary response gene 88)
- Ncoa3 (nuclear receptor coactivator 3)
- Nfkb1 (nuclear factor of kappa light polypeptide gene enhancer in B cells 1, p105)
- Nfkb2 (nuclear factor of kappa light polypeptide gene enhancer in B cells 2, p49/p100)
- Nfkbia (nuclear factor of kappa light polypeptide gene enhancer in B cells inhibitor, alpha)
- Nfkbid (nuclear factor of kappa light polypeptide gene enhancer in B cells inhibitor, delta)
- Niban3 (niban apoptosis regulator 3)
- Nr4a1 (nuclear receptor subfamily 4, group A, member 1)
- Otud7b (OTU domain containing 7B)
- Parp14 (poly (ADP-ribose) polymerase family, member 14)
- Pawr (pro-apoptotic WT1 regulator)
- Pdcd1 (programmed cell death 1)
- Peli1 (pellino 1)
- Pgap3 (post-GPI attachment to proteins 3)
- Pik3ap1 (phosphoinositide-3-kinase adaptor protein 1)
- Pik3cd (phosphatidylinositol-4,5-bisphosphate 3-kinase catalytic subunit delta)
- Pik3r1 (phosphoinositide-3-kinase regulatory subunit 1)
- Pkn1 (protein kinase N1)
- Plcg2 (phospholipase C, gamma 2)
- Plcl2 (phospholipase C-like 2)
- Pnp (purine-nucleoside phosphorylase)
- Polm (polymerase (DNA directed), mu)
- Pou2af1 (POU domain, class 2, associating factor 1)
- Pparg (peroxisome proliferator activated receptor gamma)
- Ppm1d (protein phosphatase 1D magnesium-dependent, delta isoform)
- Prkcb (protein kinase C, beta)
- Prkcd (protein kinase C, delta)
- Prkdc (protein kinase, DNA activated, catalytic polypeptide)
- Ptprcap (protein tyrosine phosphatase receptor type C polypeptide-associated protein)
- Rassf5 (Ras association (RalGDS/AF-6) domain family member 5)
- Rel (Rel proto-oncogene, NFKB subunit)
- Rela (Rela proto-oncogene, NFKB subunit)
- Relb (Relb proto-oncogene, NFKB subunit)
- Rhog (ras homolog family member G)
- S1pr2 (sphingosine-1-phosphate receptor 2)
- Samsn1 (SAM domain, SH3 domain and nuclear localization signals, 1)
- Sema4d (sema domain, immunoglobulin domain (Ig), transmembrane domain (TM) and short cytoplasmic domain, (semaphorin) 4D)
- Sfn (stratifin)
- Sh3bp2 (SH3-domain binding protein 2)
- Slpi (secretory leukocyte peptidase inhibitor)
- Smad3 (SMAD family member 3)
- Smad7 (SMAD family member 7)
- Spib (Spi-B transcription factor (Spi-1/PU.1 related))
- Sppl2a (signal peptide peptidase like 2A)
- Spta1 (spectrin alpha, erythrocytic 1)
- St6galnac2 (ST6 (alpha-N-acetyl-neuraminyl-2,3-beta-galactosyl-1,3)-N-acetylgalactosaminide alpha-2,6-sialyltransferase 2)
- Stat6 (signal transducer and activator of transcription 6)
- Syk (spleen tyrosine kinase)
- Tank (TRAF family member-associated Nf-kappa B activator)
- Tent5c (terminal nucleotidyltransferase 5C)
- Terc (telomerase RNA component)
- Tirap (toll-interleukin 1 receptor (TIR) domain-containing adaptor protein)
- Tlr4 (toll-like receptor 4)
- Tlr7 (toll-like receptor 7)
- Tlr9 (toll-like receptor 9)
- Tnfrsf13c (tumor necrosis factor receptor superfamily, member 13c)
- Tnfrsf21 (tumor necrosis factor receptor superfamily, member 21)
- Tnip1 (TNFAIP3 interacting protein 1)
- Traf5 (TNF receptor-associated factor 5)
- Traf6 (TNF receptor-associated factor 6)
- Tyrobp (TYRO protein tyrosine kinase binding protein)
- Ube2n (ubiquitin-conjugating enzyme E2N)
- Unc93b1 (unc-93 homolog B1, TLR signaling regulator)
- Vav1 (vav guanine nucleotide exchange factor 1)
- Vav2 (vav guanine nucleotide exchange factor 2)
- Wipf1 (WAS/WASL interacting protein family, member 1)
- Zeb1 (zinc finger E-box binding homeobox 1)
- Zfp574 (zinc finger protein 574)
- Zfyve16 (zinc finger, FYVE domain containing 16)

Phenotype: abnormal B cell activation
any anomaly in the normal change in morphology and behavior of a mature or immature B cell during an immune response, resulting from exposure to a mitogen, cytokine, chemokine, cellular ligand, or an antigen for which it is specific
Identifier: MP:0008217
Parent terms: is a abnormal B cell physiology
Child terms with annotated genes: abnormal B cell proliferation (150)
